protein maturation
Homo sapiens, Harmonizome dataset GO Biological Process Annotations

Any process leading to the attainment of the full functional capacity of a protein. (Gene Ontology, GO_0051604)

Link: http://amigo.geneontology.org/amigo/term/GO:0051604
Set type: biological process
Association: gene-biological process associations from curated gene annotations
Measurement: association by literature curation

Genes (24):
- AGA (aspartylglucosaminidase)
- AIP (AHR interacting HSP90 co-chaperone)
- CALR (calreticulin)
- CHCHD4 (coiled-coil-helix-coiled-coil-helix domain containing 4)
- DISP1 (dispatched RND transporter family member 1)
- ERO1A (endoplasmic reticulum oxidoreductase 1 alpha)
- ERO1B (endoplasmic reticulum oxidoreductase 1 beta)
- FKBP1A (FKBP prolyl isomerase 1A)
- FKBP1B (FKBP prolyl isomerase 1B)
- HSPD1 (heat shock protein family D (Hsp60) member 1)
- LMF1 (lipase maturation factor 1)
- PRDX4 (peroxiredoxin 4)
- PRSS37 (serine protease 37)
- PSEN1 (presenilin 1)
- PSEN2 (presenilin 2)
- SERPINH1 (serpin family H member 1)
- SORL1 (sortilin related receptor 1)
- STUB1 (STIP1 homology and U-box containing protein 1)
- TESC (tescalcin)
- TSPAN14 (tetraspanin 14)
- TSPAN15 (tetraspanin 15)
- TSPAN33 (tetraspanin 33)
- TSPAN5 (tetraspanin 5)
- WFS1 (wolframin ER transmembrane glycoprotein)
